Organism: Homo sapiens
Source: miEAA, HMDD precursor

microRNAs (1):
hsa-mir-26b

microRNA set: Posterior Capsule Opacification
